PMC2999296__F2
Homo sapiens, Harmonizome dataset PFOCR Pathway Figure Associations 2023

Toll-like recepter 4 signaling pathway modified from Wikipedia Commons (Pathway Figure Optical Character Recognition, )

Study: PMC2999296
Link: https://pfocr.wikipathways.org/figures/PMC2999296__F2.html
Set type: pathway

Genes (9):
- CD14 (CD14 molecule)
- IRAK1 (interleukin 1 receptor associated kinase 1)
- IRAK4 (interleukin 1 receptor associated kinase 4)
- LBP (lipopolysaccharide binding protein)
- MYD88 (MYD88 innate immune signal transduction adaptor)
- TBK1 (TANK binding kinase 1)
- TIRAP (TIR domain containing adaptor protein)
- TLR4 (toll like receptor 4)
- TRAF6 (TNF receptor associated factor 6)
